Short stature with nonspecific skeletal abnormalities
Homo sapiens, Rat Genome Database disease ontology annotations

Identifier: DOID:9009437
Synonyms: SNSK
Parent terms: is a Musculoskeletal Abnormalities; is a Dwarfism
Child terms with annotated genes: brachydactyly type A1 (4); Short Stature with Nonspecific Skeletal Abnormalities 1 (2)
Evidence codes: IAGP association of genotype and phenotype

Genes annotated directly (1):
- NPR2 (natriuretic peptide receptor 2): IAGP from ClinVar; IAGP from ClinVar PMID:15146390; IAGP from ClinVar PMID:25741868; 1 more

Further genes annotated to more specific terms (5):
- BMPR1B (bone morphogenetic protein receptor type 1B)
- GDF5 (growth differentiation factor 5)
- IHH (Indian hedgehog signaling molecule)
- SHH (sonic hedgehog signaling molecule)
- SLC16A13 (solute carrier family 16 member 13)
